Organism: Rattus norvegicus
Source: Gene Ontology annotations
Aspect: biological process
Further genes annotated only to more specific terms: 307
Evidence codes: IEA electronic annotation; ISO sequence orthology

Genes annotated directly (4):
- Nppb (natriuretic peptide B): involved in, ISO
- Vpreb1a (V-set pre-B cell surrogate light chain 1A): acts upstream of or within, ISO | involved in, IEA
- Vpreb1b (V-set pre-B cell surrogate light chain 1B): acts upstream of or within, ISO | involved in, IEA
- Vps54 (VPS54 subunit of GARP complex): involved in, ISO

Genes annotated directly: acts upstream of or within, ISO (53):
- Afdn (afadin, adherens junction formation factor)
- Afp (alpha-fetoprotein)
- Ap3b1 (adaptor related protein complex 3 subunit beta 1)
- Arsg (arylsulfatase G)
- Asxl1 (ASXL transcriptional regulator 1)
- Atxn2 (ataxin 2)
- Bak1 (BCL2-antagonist/killer 1)
- Bax (BCL2 associated X, apoptosis regulator)
- Bbs4 (Bardet-Biedl syndrome 4)
- Bcr (BCR activator of RhoGEF and GTPase)
- Blvra (biliverdin reductase A)
- Blvrb (biliverdin reductase B)
- Card11 (caspase recruitment domain family, member 11)
- Carmil2 (capping protein regulator and myosin 1 linker 2)
- Ccdc134 (coiled-coil domain containing 134)
- Ccr4 (C-C motif chemokine receptor 4)
- Ccr7 (C-C motif chemokine receptor 7)
- Cdh2 (cadherin 2)
- Cfap70 (cilia and flagella associated protein 70)
- Clpsl2 (colipase-like 2)
- Col6a1 (collagen type VI alpha 1 chain)
- Cyld (CYLD lysine 63 deubiquitinase)
- Emx1 (empty spiracles homeobox 1)
- Epg5 (ectopic P-granules 5 autophagy tethering factor)
- Fance (FA complementation group E)
- Fosl2 (FOS like 2, AP-1 transcription factor subunit)
- Gata3 (GATA binding protein 3)
- Gba1 (glucosylceramidase beta 1)
- Gcnt4 (glucosaminyl (N-acetyl) transferase 4)
- Gusb (glucuronidase, beta)
- Il7r (interleukin 7 receptor)
- Lat (linker for activation of T cells)
- Lipa (lipase A, lysosomal acid type)
- Map7 (microtubule-associated protein 7)
- Mir150 (microRNA 150)
- Mpl (MPL proto-oncogene, thrombopoietin receptor)
- Muc19 (mucin 19, oligomeric)
- Myb (MYB proto-oncogene, transcription factor)
- Odad3 (outer dynein arm docking complex subunit 3)
- Pianp (PILR alpha associated neural protein)
- Pik3cd (phosphatidylinositol-4,5-bisphosphate 3-kinase, catalytic subunit delta)
- Poc1b (POC1 centriolar protein B)
- Polb (DNA polymerase beta)
- Prdx2 (peroxiredoxin 2)
- Rassf2 (Ras association domain family member 2)
- Rrn3 (RNA polymerase I transcription factor RRN3)
- Sart3 (spliceosome associated factor 3, U4/U6 recycling protein)
- Sco1 (synthesis of cytochrome C oxidase 1)
- Tet2 (tet methylcytosine dioxygenase 2)
- Wdr48 (WD repeat domain 48)
- Zbtb18 (zinc finger and BTB domain containing 18)
- Zfpm1 (zinc finger protein, multitype 1)
- Zfx (zinc finger protein X-linked)

GO term: homeostasis of number of cells
Any biological process involved in the maintenance of the steady-state number of cells within a population of cells.
Identifier: GO:0048872
Synonyms: cell population homeostasis; homeostasis of cell number
Parent terms: is a multicellular organismal-level homeostasis
Child terms with annotated genes: leukocyte homeostasis (105); myeloid cell homeostasis (168); hepatocyte homeostasis (2); epidermal stem cell homeostasis (2); intestinal stem cell homeostasis (7); homeostasis of number of cells within a tissue (52); host-mediated modulation of intestinal microbiota composition (10); hematopoietic stem cell homeostasis (29)
